# eosinophilic gastroenteritis

Organism: Mus musculus
Source: Alliance of Genome Resources disease annotations
Evidence codes: IEA electronic annotation

Associated genes (2):
- Ccl26 (C-C motif chemokine ligand 26): marker via orthology, IEA based on CCL26 (Hsa)
- Il5 (interleukin 5): marker via orthology, IEA based on IL5 (Hsa)

Identifier: DOID:4031
Synonyms: Eosinophilic enteritis; Eosinophilic Enteropathy; Eosinophilic gastroenteropathy
Parent terms: is a gastroenteritis; is a gastritis; is a Eosinophilia; is a Enteritis
